Organism: Homo sapiens
Source: miEAA, miRTarBase mature

microRNAs (116):
hsa-miR-6501-5p hsa-miR-5586-3p hsa-miR-6799-5p hsa-miR-3674 hsa-miR-24-3p hsa-miR-3122 hsa-miR-607 hsa-miR-4284 hsa-miR-6500-3p hsa-miR-4524b-3p hsa-miR-6832-5p hsa-miR-3664-5p hsa-miR-6788-5p hsa-miR-629-3p hsa-miR-2116-3p hsa-miR-30c-1-3p hsa-miR-30b-3p hsa-miR-7106-5p hsa-miR-6883-5p hsa-miR-6785-5p hsa-miR-6895-3p hsa-miR-143-5p hsa-miR-4728-5p hsa-miR-4423-5p hsa-miR-1972
hsa-miR-6879-3p hsa-miR-4530 hsa-miR-4772-3p hsa-miR-6867-3p hsa-miR-1260a hsa-miR-6779-5p hsa-miR-6791-5p hsa-miR-3606-5p hsa-miR-4725-5p hsa-miR-658 hsa-miR-6818-3p hsa-miR-887-5p hsa-miR-3192-5p hsa-miR-6884-5p hsa-miR-377-5p hsa-miR-504-5p hsa-miR-3614-5p hsa-miR-1304-3p hsa-miR-5693 hsa-miR-1224-3p hsa-miR-6773-3p hsa-miR-6742-3p hsa-miR-4537 hsa-miR-150-5p hsa-miR-1199-5p
hsa-miR-1306-5p hsa-miR-149-3p hsa-miR-3913-5p hsa-miR-27b-3p hsa-miR-450a-1-3p hsa-miR-6890-3p hsa-miR-3689a-3p hsa-miR-6746-3p hsa-miR-4292 hsa-miR-6852-5p hsa-miR-744-3p hsa-miR-6783-3p hsa-miR-3929 hsa-miR-4663 hsa-miR-4755-3p hsa-miR-645 hsa-miR-383-3p hsa-miR-6732-3p hsa-miR-6794-3p hsa-miR-4713-5p hsa-let-7b-5p hsa-miR-3689c hsa-miR-6751-3p hsa-miR-485-5p hsa-miR-6516-5p
hsa-miR-30c-2-3p hsa-miR-5699-3p hsa-miR-4438 hsa-miR-581 hsa-miR-593-3p hsa-miR-4639-3p hsa-miR-580-5p hsa-miR-23b-5p hsa-miR-6086 hsa-miR-455-3p hsa-miR-939-3p hsa-miR-1182 hsa-miR-1273h-5p hsa-miR-2276-5p hsa-miR-7151-3p hsa-miR-4797-5p hsa-miR-513a-5p hsa-miR-4421 hsa-miR-105-5p hsa-miR-532-3p hsa-miR-4684-5p hsa-miR-922 hsa-miR-34b-3p hsa-miR-5007-5p hsa-miR-4478
hsa-miR-23a-5p hsa-miR-27a-3p hsa-miR-660-3p hsa-miR-3671 hsa-miR-7853-5p hsa-miR-3689b-3p hsa-miR-6807-5p hsa-miR-16-5p hsa-miR-6499-3p hsa-miR-1260b hsa-miR-215-3p hsa-miR-6513-5p hsa-miR-1343-3p hsa-miR-25-5p hsa-miR-6780a-5p hsa-miR-4732-5p

microRNA set: TRUB2
